Transcription factor: TBR1 (T-box brain transcription factor 1)
Species: Homo sapiens
Database: ChEA3 tissue library, urinary
Content: genes co-expressed with the factor in samples of this tissue

Co-expressed genes (300):
ABC7-42418200C9.1, ELAVL3, FAM76A, CRB1, AICDA, CELF4, MIR9-1HG, FAM110D, SLC22A9, RP11-350G24.2, PPIAL4G, GSTT4, ZNF688, GDPGP1, NIFKP4, OPRK1, KRTAP5-4, RPS3AP46, MTHFD2P1, ZNF578, PGBD4, GPR35, EFR3B, MINAR2, SLC25A48,
OR8B5P, PPIL6, CDH8, LRTM1, SEZ6, HMGN1P14, MSX1, CDKL1, PCDHB1, MMACHC, CPEB1, KLLN, LRRC37A, RP11-43P5.1, SRGAP2B, FABP5P3, SEC63P2, PPIE, ZNF333, SIAE, AC004386.4, FBXL2, PTGIR, SCUBE1, GPR85,
CFAP157, DCUN1D3, BCDIN3D, CNDP1, FGF8, LLNLF-187D8.1, RNASEH2B, CELF5, PDGFA, ACTG1P9, ADRB1, RP11-93O17.2, RSRC1, TAC4, RHD, RD3, LRRC74B, GOLGA2P11, TTC39C, TMEM78, AC073065.3, FKBP9P1, IL5RA, CCDC13, BORCS8,
LILRB1, SULT1A1, ERCC4, FOXL2NB, ARIH1, GPATCH2, MOBP, ANKLE1, LMO3, RPGRIP1, FFAR2, RPH3A, ALG14, PPM1N, HYKK, CCR4, HERC2P4, PCDHB13, CTC-281F24.3, CYCSP35, RAD54L2, FGF18, ZSWIM1, CCN5, SFI1,
TNR, CCNDBP1, ZNF652, CDH19, KLF2P4, TMCO5B, AC019109.1, RP11-382D8.5, ZIK1P1, FCN1, MYOG, RP5-966M1.4, LINC00933, ZNF66, RP11-548H18.2, POU2F3, RP1-34L19.1, CNR2, ZNF233, MON1B, LPO, GFRAL, ZNF284, ZNF285, PAK3,
SRRM4, SLC18A1, BROX, TAF1L, UBTFL9, SHISAL2A, FAM180B, SUZ12P1, C10orf53, DGKB, UBTFL11, TLK1, GABRA1, STRC, AC138517.6, OPRM1, PAX1, CTD-2179L22.1, RBMY2FP, CHRNA2, CHST5, ATP5MGL, IRAK1BP1, AC008686.1, CACNA1F,
PIPSL, RAB12, CCBE1, PNLIPRP1, MAS1, LEP, ZNF625, SYT5, RYKP1, FBXO40, PPP1R2P6, SDC3, CD180, BTBD19, FBXW10, BAG4, TIAL1, CYLC2, KCNMB1, PMP2, TREML2, VSTM2A, PFN1P10, VMAC, ZNF462,
FAM120C, ENOX1, SCN2B, KLF17, RPLP0P2, CACNG2, SRCIN1, HSP90AB7P, ADNP, NUPR1, ACTG1P17, ST8SIA1, SYNPO2L, AK9, SCLY, LILRA5, WNT3, RP11-12A20.7, NME7, RP11-157L3.11, TARM1, KCNJ5, BEST1, KRT8P46, ADGRF2P,
NOS1AP, RP11-628J14.1, KRT26, HNRNPA1P54, RP11-124D2.7, ZNF347, THAP12P9, DRC5, HSPA9P1, KASH5, SOCS5P4, MYCBPAP, AL596220.1, SLC12A5, LST1, PCDHGA8, PLA2G7, AP003068.18, RP11-275F13.3, HTR3B, DR1, AL138479.3, AIPL1, RP11-506H20.2, TOX4,
PAX5, EMP2, SCRG1, AC156455.2, GRIA1, SPATA2P1, HNRNPA3P1, CCL16, SLC6A20, AKAP17BP, SEC63P1, CFAP97D1, BRWD1P2, OR9Q1, RPL7P11, GOLGA6L7, RP11-674I16.1, KRABD5, NDUFB5P1, RIC8B, PRKAR1AP1, CLRN1, RP5-1198O20.5, NIM1K, CELP,
KIF6, SLC30A7, MARCKSL1P2, MTHFD1P1, SEC14L3, PABPC1L2A, RP11-814E24.1, SMIM21, RP11-428P16.3, RP1-130L23.1, RP11-321E2.8, EEF1A1P31, PRDM9, RP11-473P24.2, TMEM130, LGI1, NAIF1, CTB-95D12.1, CCDC38, RP3-393P12.1, AC079248.1, SSX5, KCNK10, FAM216B, RP11-673E1.3,
OR7A17, TMEM229A, RP11-722G7.1, CACNG3, SSX2B, WFDC1, AF131215.1, RP11-181C21.4, FUT9, FBXO48, ADCY10P1, TRIM72, RP11-697N18.1, STK31, PAX4, RPL30P2, ST13P10, C10orf71, MTCO1P53, GPR37L1, HNRNPMP1, OR7E162P, B3GNT2P1, GPX6, PDE11A
